Organism: Mus musculus
Source: Gene Ontology annotations
Aspect: biological process
Evidence codes: IMP mutant phenotype

Genes annotated directly (1):
- Bmpr1a (bone morphogenetic protein receptor, type 1A): acts upstream of or within, IMP PMID:16943278

GO term: paraxial mesoderm structural organization
The process that contributes to the act of creating the structural organization of the paraxial mesoderm. This process pertains to the physical shaping of a rudimentary structure.
Identifier: GO:0048352
Synonyms: paraxial mesoderm structural organisation
Parent terms: is a mesoderm structural organization; part of paraxial mesoderm morphogenesis
